# Respiratory insufficiency due to defective ciliary clearance

Organism: Homo sapiens
Source: Human Phenotype Ontology gene annotations

Genes with this phenotype in their diseases (10):
- CFAP298 (cilia and flagella associated protein 298): primary ciliary dyskinesia 26 (OMIM:615500)
- DNAAF11 (dynein axonemal assembly factor 11): primary ciliary dyskinesia 19 (OMIM:614935)
- DNAAF5 (dynein axonemal assembly factor 5): primary ciliary dyskinesia 18 (OMIM:614874)
- DRC2 (dynein regulatory complex subunit 2): primary ciliary dyskinesia 27 (OMIM:615504)
- HYDIN (HYDIN axonemal central pair apparatus protein): primary ciliary dyskinesia 5 (OMIM:608647)
- ODAD1 (outer dynein arm docking complex subunit 1): primary ciliary dyskinesia 20 (OMIM:615067)
- ODAD2 (outer dynein arm docking complex subunit 2): primary ciliary dyskinesia 23 (OMIM:615451)
- ODAD3 (outer dynein arm docking complex subunit 3): primary ciliary dyskinesia 30 (OMIM:616037)
- SPAG1 (sperm associated antigen 1): primary ciliary dyskinesia 28 (OMIM:615505)
- ZMYND10 (zinc finger MYND-type containing 10): primary ciliary dyskinesia 22 (OMIM:615444)

Identifier: HP:0200073
Parent terms: is a Respiratory insufficiency; is a Abnormal respiratory motile cilium physiology
